Transcription factor: ZNF546 (zinc finger protein 546)
Species: Homo sapiens
Database: ChEA3 tissue library, cervix
Content: genes co-expressed with the factor in samples of this tissue

Co-expressed genes (300):
TRIM72, ZNF320, ALG14, GDPGP1, TNFRSF13C, SULT1A1, AC006509.7, MMACHC, SLC4A1, CACNA1A, ZNF268, CNDP1, SLC5A5, TTC39C, CCNDBP1, EFR3B, PPM1N, KLLN, LGI1, PCDHB1, EMX2, LRRC37A, PARD6B, PGBD4, GPATCH2,
ARIH1, GBP1P1, ASGR1, DPP6, TDRD12, SFI1, CNR2, PCNX2, NEK5, ZC2HC1C, SYCP3, FAM76A, SCUBE1, HMGN1P14, RHD, SRGAP2B, PDE11A, RAB2B, ZBTB20, SCRG1, BROX, MS4A10, ZNF578, AL031601.4, TCEANC2,
RP11-490D19.11, RPL21P38, AC079907.1, OR7E5P, OR8X1P, PPBPP1, RP1-276J11.3, RP11-453N3.7, RP11-757O6.7, RP11-962G15.2, RP11-98H4.1, RP4-562D20.2, SNX3P1Y, YPEL5P3, ZNF114P1, FGF18, DPPA4, OR13C4, RP11-472F19.1, GFAP, RNASEH2B, MIR9-1HG, RP11-451G4.2, GPALPP1, COX6B1P7,
RP11-370P15.1, XGY1, AC134915.1, INS, ZSWIM1, BOD1P2, BSPH1, CTD-2355J17.2, CTD-2535P7.2, FTLP4, MTCO2P23, MTND1P29, OR4A12P, OR4A16, OR4C46, OR4X7P, OR52E4, OR5BM1P, OR5D3, OR5H2, OR5H5P, RBPJP5, RBPJP7, RP11-164O23.5, RP11-213N20.1,
RP11-359P14.3, RP11-359P18.5, RP11-453D21.1, RP11-496B10.1, RP11-5P18.3, RP11-603B13.1, RP11-812D23.1, RP11-90K18.1, TRAJ58, TTTY25P, MTND2P18, OR5J1P, RNASE12, RP11-505K1.1, RP11-813B8.1, ATP5MFP3, CTD-2269E23.4, FMO11P, RP11-703P11.1, H2AC2P, AARS1P1, ABC12-47043100G14.2, ABC9-43961700F1.1, ABCB10P1, ABHD17AP8,
AC002127.2, AC004386.3, AC004866.1, AC005042.1, AC005176.3, AC005357.1, AC005626.3, AC006070.12, AC006133.3, AC006133.7, AC006328.1, AC006335.10, AC006335.6, AC006366.3, AC006390.4, AC006445.1, AC006499.9, AC006987.5, AC006989.2, AC007115.3, AC007274.2, AC007274.5, AC007322.1, AC007322.3, AC007322.5,
AC007322.7, AC007742.3, AC007967.3, AC007967.4, AC008173.1, AC008622.1, AC008641.1, AC008746.10, AC008984.5, AC009121.1, AC009161.1, AC009237.13, LINC03052, AC009237.4, AC009237.5, AC009237.6, AC009491.1, AC009491.2, AC009494.3, AC009892.2, AC009892.5, AC009892.9, AC009947.2, AC009965.1, AC010086.5,
AC010141.1, AC010141.4, AC010141.6, AC010141.8, AC010153.3, AC010518.2, AC010518.3, AC010655.1, AC010731.6, AC011233.2, AC011380.1, AC011998.2, AC012005.2, AC012075.1, AC012363.1, AC013269.5, AC013442.1, AC016694.2, AC016734.1, AC016907.2, AC016991.1, AC017019.1, AC018880.2, AC018892.8, AC018902.1,
AC019185.3, AC022210.1, AC023128.2, AC023274.4, AC023274.6, AC024361.1, AC026449.1, AC037482.2, AC053503.2, AC055866.1, AC062016.1, AC063956.1, AC063956.2, AC068135.1, AC068287.1, AC069499.1, AC073130.2, AC078899.4, AC079767.3, AC083939.1, AC084121.14, AC087499.8, AC087651.1, AC087651.2, AC091069.1,
AC091304.1, AC092421.1, AC092601.1, AC092628.3, AC097463.2, AC098784.1, AC103563.2, AC103563.6, AC104389.1, AC104389.2, AC104581.1, AC105009.1, AC106883.1, AC114755.2, AC126407.1, AC127391.3, AC133104.2, AC136896.2, AC151960.1, ACTR3BP1, ACTR3BP6, AE000659.41, AE000660.21, AF196972.10, AF228730.13,
AF254982.2, AGGF1P5, AGGF1P6, AGKP1, AL049872.1, AL135842.1, AL138751.1, AL158839.1, AL162426.1, AL356135.1, AL645922.1, ALDH7A1P3, ALDH7A1P4, AMELY, AP000244.11, AP000350.8, AP000435.3, AP000457.2, AP000567.27, AP001506.1, AP001888.1, APOBEC3AP1, ARAFP1, ARAFP3, ARL2BPP8,
ARSDP1, ARSFP1, ATG4AP1, ATP5F1AP8, ATP5F1EP1, ATP5MGP5, ATP6V0E1P4, AZU1P1, BNIP3P18, BNIP3P2, BNIP3P23, BNIP3P31, BNIP3P34, BPY2, BPY2B, BPY2C, BPY2DP, BRK1P2, LINC02914, C1QL1P1, CDRT15P5, C2orf69P3, C2orf69P4, CDRT15P2, CDX4
